Organism: Homo sapiens
Source: miEAA, NPInter mature

microRNAs (63):
hsa-miR-100-5p hsa-miR-1184 hsa-miR-1197 hsa-miR-1267 hsa-miR-1301-3p hsa-miR-141-3p hsa-miR-142-3p hsa-miR-15b-5p hsa-miR-186-3p hsa-miR-188-3p hsa-miR-18b-3p hsa-miR-192-3p hsa-miR-199a-5p hsa-miR-199b-5p hsa-miR-200a-5p hsa-miR-2116-3p hsa-miR-215-5p hsa-miR-223-3p hsa-miR-224-3p hsa-miR-27a-3p hsa-miR-27b-3p hsa-miR-28-3p hsa-miR-3126-3p hsa-miR-3139 hsa-miR-320b
hsa-miR-320c hsa-miR-320d hsa-miR-329-3p hsa-miR-330-3p hsa-miR-340-3p hsa-miR-362-5p hsa-miR-365a-3p hsa-miR-367-3p hsa-miR-373-3p hsa-miR-379-3p hsa-miR-380-3p hsa-miR-382-3p hsa-miR-423-3p hsa-miR-424-5p hsa-miR-425-3p hsa-miR-4429 hsa-miR-489-3p hsa-miR-497-3p hsa-miR-499a-3p hsa-miR-514a-3p hsa-miR-514b-3p hsa-miR-542-3p hsa-miR-544a hsa-miR-548a-3p hsa-miR-548e-3p
hsa-miR-548f-3p hsa-miR-548k hsa-miR-563 hsa-miR-578 hsa-miR-582-3p hsa-miR-616-3p hsa-miR-618 hsa-miR-629-3p hsa-miR-646 hsa-miR-653-5p hsa-miR-708-3p hsa-miR-760 hsa-miR-888-3p

microRNA set: ATP1B3
